syndromic intellectual disability
Saccharomyces cerevisiae S288C, Alliance of Genome Resources disease annotations

An intellectual disability that is characterized by the presence of associated medical and behavioral sign and symptoms.

Identifier: DOID:0050888
Parent terms: is a intellectual disability
Child terms with annotated genes: syndromic X-linked intellectual disability (29); Pan-Chung-Bellen syndrome (1); Fliedner-Zweier syndrome (1); impaired intellectual development and distinctive facial features with or without cardiac defects (1); developmental delay and seizures with or without movement abnormalities (2); Kaufman oculocerebrofacial syndrome (1)
Evidence codes: IEA electronic annotation; IMP mutant phenotype; ISS sequence or structural similarity

Associated genes (15):
- PRP19 (E3 ubiquitin-protein ligase PRP19): implicated via orthology, IEA based on PRPF19 (Hsa), Prp19 (Dme)
- RPN6 (proteasome regulatory particle lid subunit RPN6): implicated via orthology, IEA based on Rpn6 (Dme)
- ATG8 (ubiquitin-like protein ATG8): implicated via orthology, IEA based on Atg8a (Dme)
- YKT6 (palmitoyltransferase YKT6): implicated via orthology, IEA based on Ykt6 (Dme)
- TAO3 (Tao3p): implicated via orthology, IEA based on fry (Dme)
- DOT1 (histone methyltransferase DOT1): implicated via orthology, IEA based on DOT1L (Hsa), gpp (Dme)
- NAM7 (ATP-dependent RNA helicase NAM7): implicated via orthology, IEA based on Upf1 (Dme)
- JHD2 (histone demethylase): implicated via orthology, IEA based on Kdm5 (Dme)
- RPT5 (proteasome regulatory particle base subunit RPT5): implicated via orthology, IEA based on Rpt5 (Dme)
- NTO1 (Nto1p): implicated via orthology, IEA based on Brpf1 (Mmu)
- RAD6 (E2 ubiquitin-conjugating protein RAD6): implicated via orthology, IEA based on Ubc6 (Dme)
- SWR1 (chromatin-remodeling protein SWR1): implicated via orthology, IEA based on dom (Dme)
- SND2 (Snd2p): implicated via orthology, IEA based on TMEM208 (Hsa), Tmem208 (Dme)
- MUD2 (Mud2p): implicated via orthology, IEA based on U2af50 (Dme)
- TRS23 (TRAPP subunit TRS23): implicated, IMP PMID:31794024; ISS based on TRAPPC4 (Hsa) PMID:31794024

Further genes annotated to more specific terms (32):
APS1, CUL3, DBP1, DED1, ERF2, GCD11, GEF1, HOS1, HRR25, HUL5, IRR1, JHD1, LAS1, NHX1, NRD1, POL1, PRS1, PRS2, PRS3, PRS4, RER2, ROM1, ROM2, RPL10, SRT1,
SSN2, TAF1, TAP42, THO2, TOM1, UPF3, YHP1
